Organism: Homo sapiens
Source: Harmonizome dataset CCLE Cell Line Gene Mutation Profiles
Set type: cell line
Association: gene-cell line associations by mutation of gene in cell line
Measurement: gene mutation by hybrid capture sequencing

Genes (95):
AAK1 ABL2 ADAM28 ADGRB1 ADGRG4 AKAP12 ALPK1 ALPK2 ANAPC5 ASPH AURKC BCR BLM C1QTNF12 CACNB2 CAMK2A CCDC170 CCND1 CDK11B CDKL2 CEP43 CLTCL1 CNTN1 CUBN DGKB
DUSP6 EDNRB EPHA8 ERBB3 ETV1 FADD FGFR3 FLI1 FN1 FOXP1 GRIA3 GUCY2C HNF1A HSP90B1 IKBKE ILK ITPR2 KDR KLK7 LATS2 LIMK2 LRP1B MAML3 MAP2K1 MAP2K3
MAP3K14 MAPKAPK3 MARK4 MAST4 MCM4 MECOM MMP2 MYCL MYLK NCAM1 NEK11 NEK3 NEK9 NFIA NPR1 NPRL2 NR1H2 NR1H3 OBSCN PAWR PAX3 PEAK1 PICALM PIK3C2A PIK3C2G
PRKDC RBL1 RECQL4 ROS1 RPL22 RSKR SCYL1 SIK2 SMARCB1 SMURF2 STK31 TEC TEX14 TG TGFB2 TMEM123 TNFRSF13B TTN VEGFC VPS13B

Gene list: KMRC1
cell line derived from kidney (Cancer Cell Line Encyclopedia)
